Organism: Homo sapiens
Source: DISEASES (Jensen lab), knowledge channel; confidence from 1 to 5

Genes annotated directly (1):
- HBB: confidence 5, MedlinePlus

Further genes annotated to more specific terms (1):
GATA1

Term: beta thalassemia
A thalassemia characterized by the reduced or absent synthesis of the beta globin chains of hemoglobin.
Identifier: DOID:12241
Synonyms: Beta-thalassemia, lermontov type; beta thalassemias; beta Type Microcytemia; beta Type Microcytemias; beta Type Thalassemia; beta Type Thalassemias
Parent terms: is a thalassemia
Child terms with annotated genes: X-linked thrombocytopenia with beta-thalassemia (1)
